Structure: antennal basiconic sensillum ab1
Species: Drosophila melanogaster
Database: Alliance of Genome Resources curated wild-type expression
Description: A large olfactory basiconic sensillum of the antenna that houses the highly branched dendrites of four ORNs (Shanbhag et al., 1999), expressing Or42b, Or92a, Gr21a and Or10a (Grabe et al., 2016). It has a pore size of about 100 nm and a pore density of about 30 pores per square micrometer (Shanbhag et al., 1999). There are more of these sensilla in females than males (Grabe et al, 2016).
Identifier: FBbt:00067012
Synonyms: basiconic sensillum LB-II4; sensillum basiconicum LB-II4
Parent terms: is a large basiconic sensillum of antennal segment 3

Genes expressed here (8):
- Gr21a (Gustatory receptor 21a): (adult stage, in situ reporter) PMID:16139208; (adult stage, in situ reporter) PMID:17167414
- Gr63a (Gustatory receptor 63a): (adult stage, in situ reporter) PMID:17167414
- Obp28a (Odorant-binding protein 28a): (adult stage, immunohistochemistry) PMID:11754509; (adult stage, RNA in situ) PMID:27845621
- Obp83a (Odorant-binding protein 83a): (adult stage, RNA in situ) PMID:27845621
- Obp83b (Odorant-binding protein 83b): (adult stage, RNA in situ) PMID:27845621
- Or10a (Odorant receptor 10a): (adult stage, in situ reporter) PMID:16139208
- Or42b (Odorant receptor 42b): (adult stage, in situ reporter) PMID:27845621; (adult stage, in situ reporter) PMID:16139208
- Or92a (Odorant receptor 92a): (adult stage, in situ reporter) PMID:17220884; (adult stage, in situ reporter) PMID:16139208
